Organism: Homo sapiens
Source: Harmonizome dataset Pathway Commons Protein-Protein Interactions
Set type: interacting protein
Association: protein-protein associations from low-throughput or high-throughput protein-protein interaction data
Measurement: association by data aggregation

Genes (27):
APP, ATF1, CALM1, CAMK2A, CAMKK1, CAMKK2, CCND1, CDK14, CDK4, CDKN1A, CDKN1B, DDX5, EIF4G3, GAPDH, GCM1, HDAC4, HDAC5, HDAC9, LIPE, MARK2, MYL9, NOS1, RBM14, RPS19, SYN1,
TOP1, UBC

Gene set: CAMK1
calcium/calmodulin-dependent protein kinase I. Calcium/calmodulin-dependent protein kinase I is expressed in many tissues and is a component of a calmodulin-dependent protein kinase cascade. Calcium/calmodulin directly activates calcium/calmodulin-dependent protein kinase I by binding to the enzyme and indirectly promotes the phosphorylation and synergistic activation of the enzyme by calcium/calmodulin-dependent protein kinase I kinase. [provided by RefSeq, Jul 2008] (NCBI Entrez Gene Database, 8536)
Link: http://www.ncbi.nlm.nih.gov/gene/8536
